Gene set: MP_ABNORMAL_OLIGODENDROCYTE_PROGENITOR_MORPHOLOGY
Species: Mus musculus
Database: MSigDB 2026.2.Mm, Mammalian Phenotype Ontology
Description: any structural anomaly in the cells that differentiate into oligodendrocytes or type-2 astrocytes in the central nervous system
Exact source: MP:0014325

Members (11):
Foxg1, Cntf, Hoxb2, Slc17a5, Cxcr2, Hoxa2, Galc, Igf1r, Olig2, Pdgfra, Csf1r
